ESCRT III complex
Aspergillus nidulans FGSC A4, Gene Ontology annotations

A complex with membrane scission activity that plays a major role in many processes where membranes are remodelled - including endosomal transport (vesicle budding), nuclear envelope organisation (membrane closure, mitotic bridge cleavage), and cytokinesis (abscission).

Identifier: GO:0000815
Parent terms: is a ESCRT complex; is a membrane protein complex; part of endosome membrane
Aspect: cellular component
Evidence codes: IBA biological aspect of ancestor; IEA electronic annotation; IMP mutant phenotype

Genes annotated directly (6):
- ANIA_06898 (ESCRT-III subunit protein DID4): part of, IBA; IEA
- ANIA_06920 (ESCRT-III subunit protein VPS24): part of, IBA; IEA
- palA: part of, IMP PMID:22344261
- palB: part of, IMP PMID:22344261
- palC: part of, IMP PMID:22344261; IBA
- snf7: part of, IBA; IEA

Genes annotated directly: part of, IBA (4):
ANIA_09396, ANIA_07310, ANIA_01365, ANIA_05632
